Organism: Candidozyma auris
Source: Gene Ontology annotations
Aspect: biological process
Evidence codes: IEA electronic annotation

Genes annotated directly (3):
- B9J08_003180: acts upstream of or within, IEA
- CJI97_000999: acts upstream of or within, IEA
- CJI97_003252: acts upstream of or within, IEA

GO term: isocitrate metabolic process
The chemical reactions and pathways involving isocitrate, the anion of isocitric acid, 1-hydroxy-1,2,3-propanetricarboxylic acid. Isocitrate is an important intermediate in the TCA cycle and the glycoxylate cycle.
Identifier: GO:0006102
Synonyms: isocitrate metabolism
Parent terms: is a tricarboxylic acid metabolic process; is a secondary alcohol metabolic process
